GAPDH (Homo sapiens): relations recorded in MSigDB transcription factor motif sets

GAPDH has its expression controlled by ARNT; BACH1; BACH2; E2F1; E2F4; ELK1; ESRRA; HIF1A; HNF4A; JUN; LEF1; MAFG; MAX [PMID 10823814, 12695333]; MAZ; MYC [PMID 10823814, 12695333]; MYOD1; NFE2; NFE2L1; NFE2L2; PPARA; PTF1A; RB1; SP1; TCF3; TFDP1.
GAPDH has its expression controlled by TFDP2; YY1.